peritoneal sheath muscle cell
Drosophila melanogaster, Alliance of Genome Resources curated wild-type expression

Cell that is part of a network of anastomosing muscle fibers that covers the ovary. The muscle is striated with an irregular interdigitation of thick and thin filaments and perforated Z-discs.

Identifier: FBbt:00004897
Synonyms: outer ovarian sheath
Parent terms: is a adult visceral muscle cell; is a female-specific anatomical entity; part of ovary

Genes expressed here (7):
- La (La autoantigen-like): (adult stage, northern) PMID:8035794; (oogenesis, northern) PMID:8035794
- Zasp66 (Z band alternatively spliced PDZ-motif protein 66): (adult stage, in situ reporter) PMID:18199432
- sls (sallimus): (adult stage, immunohistochemistry) PMID:18199432
- Zasp52 (Z band alternatively spliced PDZ-motif protein 52): (adult stage, in situ reporter) PMID:18199432
- bt (bent): (adult stage, immunohistochemistry) PMID:18199432
- htl (heartless): (adult stage, in situ reporter) PMID:25958090
- Ilk (Integrin linked kinase): (adult stage, in situ reporter) PMID:18199432
